ATF1 human tf ARCHS4 coexpression
Homo sapiens, Enrichr library ARCHS4 TFs Coexp

Set type: genes whose expression correlates most with the named gene across public RNA-seq samples
Resource: http://amp.pharm.mssm.edu/archs4

Genes (299):
ABC13-48559800H2.1, ABCE1, ABI1, AC005086.2, ACTL6A, ADK, AKR1A1, AKR1B10P2, ANAPC4, ANKRD13C, ANKRD18A, ANO5, AQP11, ARL8B, ASB9P1, ASNSD1, ASXL2, ATMIN, ATP6V1E1, BCCIP, BCL2L13, BMS1P11, BMS1P16, BMS1P9, BRIX1,
BZW1P2, CA13, CA5BP1, CACUL1, CAPZA2, CARD14, CARNMT1, CCDC178, CCDC186, CCL28, CCPG1, CCT5, CDK10, CEP20, CGAS, CLCC1, CLEC2A, CNGB3, COMMD3-BMI1, COPS3, CPNE3, CPSF3, CSNK1A1, CSNK2A1, CSPG4P12,
CTD-2165H16.3, CTD-3066C23.1, DCUN1D1, DDX21, DIABLO, DKC1, DNAAF2, DNAJC15, DPP3, DUSP11, EDRF1, EFL1, EIF2A, EIF3A, EIF3IP1, EIF3M, EIF4EP5, EPHX2, EPOR, EPRS1, ERCC4, ERGIC2, ETF1, ETV7, EXO5,
EXOSC3, FABP5P10, FAM135A, FAM76B, FAM9B, FBXO3, FBXO33, FIRRM, FNBP1P1, FRG1CP, G3BP1, GCDH, GDI2, GLS, GOLGA5, GOLGA6L4, GOPC, GPATCH1, GPATCH4, GSAP, GSTO2, GTF2A2, GTF2E1, GTF2H2, GYG1,
GYG1P1, HEATR1, HLA-V, HNRNPF, HOXC4, HSP90AB7P, HSPA9, HSPE1P9, HTATIP2, IBTK, ICE2, IER3IP1, IFT52, IGBP1, IGSF22, ITGA8, KGD4, KIR3DX1, KRR1, LARP4, LIN7C, LMBRD1, LPAL2, LTV1, LYRM7,
MAJIN, ME1, MED4, MEF2A, METAP1, MFSD6, MOB1B, MOCS3, MRM2, MRPL24, MRPL3, MRPL35, MRPL36, MRPL45, MSH3, MTHFD2, MTHFD2P1, MTMR9LP, MTND2P12, MTRR, MTX1LP, MYCBPAP, MYH15, NAA50, NARS1,
NATD1, NBDY, NIP7, NOLC1, NOP58, NPM1, NPM1P39, NUP107, NXNL1, OACYLP, OR1J1, OSBPL10, PALS2, PARVB, PATL1, PCM1, PCMT1, PDE12, PDE3B, PDE6C, PGM3, PHKA1, PIWIL1, PNP, PNPO,
PPFIBP1, PPP6C, PPP6R3, PRDX3, PRELID3B, PROX1, PRPF18, PSMA3, PSMD12, PTBP3, PTEN, PTRH2, PUM2, PUS7, RABGAP1, RAD21, RAMACL, RARS1, RBM17P4, REXO2, RNF14, RP1-131F15.2, RP11-1029F8.1, RP11-119H12.1, RP11-288H12.3,
RP11-290L7.3, RP11-318G8.2, RP11-402J7.2, RP11-428P16.2, RP11-457M11.6, RP11-49K24.6, RP11-534L20.4, RP11-578F21.1, RP11-760D2.10, RP11-886H22.1, RP4-673D20.6, RP4-675G8.3, RP5-862P8.2, RP5-864K19.6, RPAP3, RPP30, RPS27P25, RPS3AP34, RRAGC, RXYLT1, SBDS, SCAF11, SCFD2, SDAD1, SDHAF2,
SEC23IP, SELENOT, SERBP1, SGMS2, SIKE1, SLC19A2, SMC4, SMIM10, SMNDC1, SNRPA1, SPHAR, SPP2, SRP72P1, SRPRB, ST13P20, STRN3, SUMO2P10, SYN3, SYNCRIP, SYNJ2BP, TAF1L, TARS1, TAS2R12P, TBC1D31, TCAIM,
TGIF1, THG1L, TIMM22, TIMM8A, TIMMDC1, TMED2, TMEM167A, TMEM186, TMEM220, TMEM38B, TMEM50B, TOPBP1, TP53AIP1, TPM3, TRAV21, TRMT10C, TSR1, TTC1, TVP23B, UBE2A, UBE4B, UCN3, UNC119B, UQCC3, USP8,
UTP11, UTP6, VIRMA, VWA5A, WBP11, WBP2NL, WDR36, WDR43, XRCC4, YAE1, YME1L1, ZBED11, ZDHHC4P1, ZFAND1, ZMPSTE24, ZNF136, ZNF154, ZNF277, ZNF350, ZNF529, ZNF66, ZNF717, ZNF780A, ZZZ3
